# GATA2 (GATA binding protein 2)

Organism: Homo sapiens
Source: ChEA3, ARCHS4 co-expression library
Content: the 300 genes whose expression follows the factor's most closely across public RNA-seq samples

Co-expressed genes (300):
NFE2, P2RX1, LYL1, PHOX2A, HAND2, SLC39A3, PRSS57, CBFA2T3, MACROH2A1, GATA1, SP6, PRRT4, EGFL7, SLC6A2, TBX3, ERVV-2, ZFP36L2, SPN, ITGA2B, RGS5, INKA1, FAM117A, UNC13D, CD34, STAT5A,
DBH, FERMT3, DOK4, MPL, SLC25A6, HDC, TPSAB1, SLC40A1, CLC, TSPAN32, GFI1B, KCNH2, HHEX, ERVV-1, SERPINB1, EMID1, GNA15, TALDO1, KLF1, MYB, ST8SIA6, LMO2, BTK, TAL1, RAB37,
CHST13, PIM1, TTLL12, GP1BB, PGF, GCSAML, CYTL1, EIF2AK1, RNF220, LGALS16, MYCN, WRNIP1, INSM2, ERG, FAM30B, TLX2, CIZ1, VARS1, PRSS21, TFR2, DIPK1B, SART1, COMT, CGA, GMPR,
GSE1, MFNG, RPS2, FAM30C, CPXM1, MAZ, MPP1, CAT, HOXA10, KLK2, ICAM4, HMG20B, HAND1, ARHGAP6, DYTN, RPL29, TACC3, SF3A2, NAPRT, RNF130, POLD1, ATP6V0A2, SNRPA, RALY, PHOX2B,
DUT, HNRNPAB, RET, STAG3L3, HOXA9, AR, ABCC4, FARSA, RAVER1, MEN1, MBOAT7, SRSF9, HPGDS, CPT1A, TGFBRAP1, RARRES2P2, ANGPT1, NME4, ARL6IP4, NPR3, ATAD3A, PRRC2A, YDJC, PTGS1, ETS2,
STING1, REPIN1, MCM5, AK2, FUS, DEPTOR, USP20, NT5M, SLC45A3, NAA80, CHRNA3, LDB1, ULK3, TAGLN2, PPP6R1, FLI1, EIF3C, CTNNBL1, SUMO3, HSH2D, CAPN1, FES, NRROS, CHERP, EIF5A,
MRPL12, NOC2L, MAN2A2, IQGAP2, MSX2, MAF1, TESPA1, MRPL16, PRAME, FPGS, RBM42, NHLRC1, CPA3, TPSD1, E2F1, RNPS1, IDH2, LIMD2, RPS2P5, PIEZO1, POLR2E, ABCC1, H1-0, SPINK2, IGHJ2P,
ANP32B, SHD, RCC1, EEF2, RAB8A, DLX3, ARRB1, PSTPIP2, ISYNA1, DUS3L, HCFC1, FCER1A, MARCHF11, ILF3, NTRK1, THOC6, TRIM28, PKN3, MAP1S, CYB561, PA2G4, RPS3, KIF26A, AVP, POM121,
FSCN1, C1QBP, GUCY1A1, PKN1, CEP85, PFN1, SAPCD2, CPSF1, MTA2, CDT1, ANKRD27, EIF4G1, SF3B2, HSF1, ESYT1, LRRC75A, RPS6, EEF1G, RPL12, RPL18, PRKCSH, CDK6, TRMT1, RIPOR3, PPM1F,
GP1BA, IRF2BP1, SRRT, CHTF8, TYMS, COMMD7, ITGA4, SF3B4, MS4A3, SELP, PES1, MTA1, UBAC1, SND1, RAB44, EIF4H, HNRNPUL2-BSCL2, U2AF2, DAZAP1, OXLD1, SPON2, NKX2-3, EIF3B, WDR18, PEAR1,
ATP2A3, PRCC, OAZ1, CLEC11A, MED12, HIC2, KATNB1, YIF1B, TMEM164, RTL1, THOP1, ST3GAL4, POLD2, FKBP4, DPP7, MRGPRX1, HNRNPUL1, ABCB10P4, OR2A4, EWSR1, CFL1, ZNF598, NUP210, RNF40, GATAD2A,
TRMT2A, HPDL, TRAF7, HNRNPL, ERVFRD-1, TWIST1, KLHDC3, NELFB, CHAF1A, USP5, PYGO2, SF1, INTS1, MARK2, RBM14, ANP32A, REC8, TMEM259, TM7SF3, MACROD1, SLC37A1, VPS51, MAGEA3, NOP53, PYCR2
